# post-embryonic hemopoiesis

Organism: Canis lupus familiaris
Source: Gene Ontology annotations
Aspect: biological process
Evidence codes: IEA electronic annotation

The stages of blood cell formation that take place after completion of embryonic development.

Genes annotated directly (2):
- JAK2 (Janus kinase 2): involved in, IEA
- KAT8 (lysine acetyltransferase 8): involved in, IEA

Identifier: GO:0035166
Synonyms: post-embryonic haemopoiesis
Parent terms: is a hemopoiesis; part of post-embryonic development
